Organism: Drosophila melanogaster
Source: FlyEnrichr library GO Biological Process GeneRIF Predicted zscore
Set type: genes predicted for the term from their co-expression with genes already linked to it

Genes (11):
- BubR1 (Bub1-related kinase)
- Caf1-55 (Chromatin assembly factor 1, p55 subunit)
- Chro (Chromator)
- CoRest (CoRest)
- Dis3 (Dis3)
- egg (eggless)
- hyx (hyrax)
- pnut (peanut)
- Prp40 (pre-mRNA processing factor 40)
- Uba2 (Ubiquitin-like activating enzyme 2)
- wls (wntless)

Set: mRNA export from nucleus (GO:0006406)
